Beta-1,3-glucuronyltransferases (B3GAT)
Homo sapiens, HGNC gene groups

Beta-1,3-glucuronyltransferases (EC 2.4.1.135) catalyse the following reaction: UDP-glucuronate + 3-beta-D-galactosyl-4-beta-D-galactosyl-O-beta-D-xylosylprotein  UDP + 3-beta-D-glucuronosyl-3-beta-D-galactosyl-4-beta-D-galactosyl-O-beta-D-xylosylprotein.

Identifier: HGNC group 423
Parent terms: subgroup of Glycosyltransferases

Members (3):
- B3GAT1 (beta-1,3-glucuronyltransferase 1)
- B3GAT2 (beta-1,3-glucuronyltransferase 2)
- B3GAT3 (beta-1,3-glucuronyltransferase 3)
